ribonucleoside-diphosphate reductase complex
Drosophila melanogaster, Gene Ontology annotations

An enzyme complex composed of 2-4 or more subunits, which usually contains nonheme iron and requires ATP for catalysis. Catalyzes the formation of 2'-deoxyribonucleoside diphosphate from ribonucleoside diphosphate, using either thioredoxin disulfide or glutaredoxin disulfide as an acceptor.

Identifier: GO:0005971
Synonyms: ribonucleotide reductase complex; RNR complex
Parent terms: is a oxidoreductase complex; part of cytosol
Aspect: cellular component
Evidence codes: IBA biological aspect of ancestor; ISS sequence or structural similarity

Genes annotated directly (2):
- RnrL (Ribonucleoside diphosphate reductase large subunit): part of, IBA
- RnrS (Ribonucleoside diphosphate reductase small subunit): part of, ISS
